# LRRC63

Organism: Homo sapiens
Source: miEAA, miRTarBase mature

microRNAs (14):
hsa-miR-410-3p, hsa-miR-362-3p, hsa-miR-329-3p, hsa-miR-190a-3p, hsa-miR-1277-5p, hsa-miR-5011-5p, hsa-miR-548at-5p, hsa-miR-8485, hsa-miR-561-3p, hsa-miR-6083, hsa-miR-3941, hsa-miR-603, hsa-miR-4789-3p, hsa-miR-4789-5p
